Organism: Mus musculus
Source: miEAA, miRBase Seed family mature

microRNAs (1):
- mmu-miR-5112

microRNA set: AGCUCAG
